Organism: Homo sapiens
Source: DSigDB
Evidence: PubChem bioassay activity

Targets (6):
- AR (androgen receptor): AR Potency (uM) 1.14358 uM; Potency 17.3341 uM; AR Potency (uM) 20.2101 uM; Potency 23.9145 uM
- CYP19A1 (cytochrome P450 family 19 subfamily A member 1): Potency 19.4492 uM; Potency 33.4915 uM
- ESR1 (estrogen receptor 1): Potency 7.4978 uM; ER Potency (uM) 15.449 uM; ER Potency (uM) 16.7855 uM; Potency 17.4781 uM
- NFE2L2 (NFE2 like bZIP transcription factor 2): Ratio Potency (uM) 3.73452 uM; Potency 61.1306 uM
- NR1I2 (nuclear receptor subfamily 1 group I member 2): Potency 12.5893 uM
- TDP1 (tyrosyl-DNA phosphodiesterase 1): Potency 5.3091 uM; Potency 8.5735 uM; Potency 9.4411 uM; Potency 9.6196 uM

Compound: fipronil
